ZBTB7A (zinc finger and BTB domain containing 7A)
Homo sapiens, ChEA3 tissue library, lymphatic

Content: genes co-expressed with the factor in samples of this tissue

Co-expressed genes (300):
PANK2, AC069368.3, UST, REM2, RP11-514O12.4, FOXK1, AP5B1, EMC3-AS1, TMEM170B, KLHL2P1, ASB1, C1orf52, TRIM25, DKC1, TMC5, FSD2, CRIPTOP6, FBXW2, TMEM107, PGPEP1, RP11-212P7.1, RNF24, MTCO1P2, HPS6, NPM1P14,
NPM1P33, LLNLF-173C4.1, SMIM1, MRPL37P1, CAMK1D, TRO, AC006014.8, NUS1P1, ASPDH, SCAND3, AGBL3, PLEKHA3P1, RANBP1, CUL3, CH17-64J14.4, EFL1P1, NIFKP4, IFITM10, MSS51, PGLYRP1, ASB18, ABC13-47656900H15.1, STK40, RABGGTB, ZNF821,
CSKMT, NDUFS7, SETP5, ANKRD33B, RPL23A, CDC5L, ZNF296, C19orf48P, NAMPTP1, AC007229.3, RP11-701H24.9, ANKRD34A, IRS2, GPR157, XXBAC-BCX360G3.2, XXBAC-BPG554J19.2, IL10RB, RP11-488C13.1, MTHFR, MXRA5Y, MTND5P24, HES7, TAGLN2P1, RPL7P32, XXBAC-BPG541D20.6,
WIZP1, HNRNPA3P4, RP11-438L7.3, UBE4B, MCEMP1, RP11-39C10.1, RP4-778K6.1, G6PC2, AC005488.11, RASGRP4, FLOT2, KRT8P48, RP11-124D2.7, EXD1, GPR141, FPR2, MTO1, RAB1C, ATP8A2P2, IL6R, KLF16, PLPPR3, TCEA1P4, LLNLF-173C4.2, NFAM1,
MEPCE, NR2C2, GNRHR2, RP11-177C12.1, CTC1, CDSN, SLC49A4, LITAF, SYS1-DBNDD2, ZNF658B, GCA, PGPEP1L, RPL21, LIPN, SYN3, COL9A1, AC004980.7, LMTK2, AC007040.11, LRFN3, SIAE, DSTYK, RP11-290L1.4, RP11-104G3.7, ERVFRD-3,
SAP30L, AGO4, KREMEN1, RP11-648O15.1, CNR2, RP11-497H16.7, CCNJ, SOS2, SMYD4, VN1R2, FOXF2, C1DP1, HRH4, RPL5P4, PRSS27, IL6STP1, WIPI2, ZNF554, NOL9, PPP1R14D, PILRA, CCDC74BP1, LPGAT1, SLC35E1, TAF1D,
MKNK2, YIPF6, DNM3, HTT, CCAR1, STAG3L1, KLC1, MAFG, GLT1D1, DORIP1, MAPK14, PHB2, EEF1A1P5, CRTC1, CLEC7A, GAPT, RACK1, KXD1, IGLV1-36, RARB, GAS2, MAVS, WDR37, TMEM213, NIF3L1,
RLIMP2, RSPH4A, HSD17B1, GNL3, DOK7, SPAST, RP11-34P13.15, PTAFR, IMPA2, SULT1B1, SPPL2B, SLC24A4, SERBP1P1, NAA50, MED18, MIGA1, RAB6B, COX7C, ZNF516, RASSF2, PICK1, PGR, TP53I11, TBX6, ZNF716,
ZGPAT, MTF1, UBAP2L, MS4A6A, RAB3D, ARHGEF18, CHST15, FAABTP, PIGPP4, ZMYM2, PPARA, RP4-775C13.2, RBMX, RP11-61G24.1, NOP56, TESMIN, IGKV2D-19, SIGLEC28P, PRMT3, HOXD4, SCUBE2, CSF2RA, SNURF, POMT2, CLEC4E,
SLC2AXP1, CHST11, CIMAP1B, IGF1R, GS1-466O4.3, NR1H5P, RP11-617O8.1, GALNT17, CXCR2, DIXDC1, RP1-56K13.6, OFD1P18Y, ACP2, C5AR1, URAHP, RBMY2OP, PSTK, RP11-552J9.9, DOCK8-AS1, TLR6, ZNF106, FOXO4, C1orf167, WIPF2, MBD6,
RP11-341G2.3, RP11-95P2.4, ZNF736P5Y, RAB9AP1, RAB9AP3, PIGHP1, FOXO1, RBMY2QP, ZNF788P, CYP4F22, RP11-59E19.3, RPL23AP7, OR5AK4P, AC011998.2, CARS1P1, RP11-1058G23.1, ING1, ZNRF2, SLC36A1, DNAJC5, CTD-2207L17.1, TOMM22P3, METTL25B, RP11-77P16.3, RP13-146A14.1,
RP11-841C19.4, RP1-276J11.3, DNAJC25-GNG10, RP11-12P19.2, CLUHP1, RP11-745A24.3, RP11-510N19.2, MAP3K2, AAK1, VN1R74P, RFKP2, RP11-225B17.1, AC006445.1, RP11-111A24.1, RP11-74M13.3, RP11-30P21.2, RP11-419C5.3, RP11-43A1.1, RP11-1292F20.1, RP5-1114G22.1, RP11-88H1.1, RNF141, RP11-182J1.11, RP11-349F21.1, RP11-321E2.11
